Organism: Mus musculus
Source: Gene Ontology annotations
Aspect: biological process
Evidence codes: IEA electronic annotation; ISO sequence orthology

Genes annotated directly (2):
- Top2a (topoisomerase (DNA) II alpha): involved in, IEA; ISO
- Top2b (topoisomerase (DNA) II beta): involved in, IEA; ISO

GO term: positive regulation of single stranded viral RNA replication via double stranded DNA intermediate
Any process that activates or increases the frequency, rate or extent of retroviral genome replication.
Identifier: GO:0045870
Synonyms: positive regulation of retroviral genome replication; up regulation of retroviral genome replication; up-regulation of retroviral genome replication; upregulation of retroviral genome replication
Parent terms: is a positive regulation of viral genome replication; is a regulation of single stranded viral RNA replication via double stranded DNA intermediate; is a positive regulation of RNA biosynthetic process
Regulates: positively regulates single stranded viral RNA replication via double stranded DNA intermediate
